Granulocytes, Pancreas
Mus musculus, singleCellBase

Papers: CCL5 mediates CD40-driven CD4+ T cell tumor infiltration and immunity
Tissue: Pancreas

Markers, PMID 32324594 (3):
Cstb, Hilpda, Zeb2
